Regulation of Adenylate Cyclase-Activating G Protein-Coupled Receptor Signaling Pathway (GO:0106070)
Homo sapiens, Enrichr library GO Biological Process 2026

Set type: genes annotated to a Gene Ontology biological process
Resource: http://www.geneontology.org/

Genes (16):
AGRP APLP1 ASIP GSK3A MGRN1 MRAP MRAP2 NOS1 NRXN1 PDE2A PDE3A PDE3B PDE4D POMC PRKCA RACK1
